Relations of Homo sapiens ABCC13 in MSigDB transcription factor motif sets, through Pathway Commons

ABCC13 has its expression controlled by LEF1.